Disease: Ectropion
Species: Homo sapiens
Database: DisGeNET, all sources
UMLS: C0013592
Class: Disease or Syndrome

Score 0.1 to 0.3 (46):
TGM1 ABCA12 ABCA1 ALOX12B APC CD28 COL7A1 CTLA4 DDB2 DHODH ERCC2 ERCC3 ERCC4 ERCC5 ERCC6 FOXC2 FLI1 GATA1 GBA1 GTF2E2 ITGA6 ITGB4 LRP4 MMP1 PLEC
POLH SULT2B1 TNFRSF1B UROS XPA XPC RNF113A POLR3A ABHD5 MBTPS2 FERMT1 ALOXE3 TWIST2 SDR9C7 CYP4F22 MPLKIP CERS3 PNPLA1 NIPAL4 GTF2H5 LIPN

Score below 0.1, mostly text-mined (4):
- CYP1B1 (cytochrome P450 family 1 subfamily B member 1)
- NF1 (neurofibromin 1)
- TIMP2 (TIMP metallopeptidase inhibitor 2)
- VEGFA (vascular endothelial growth factor A)
